Gene set: WHSC1
Species: Homo sapiens
Database: Enrichr library BioPlex 2017
Set type: proteins that physically interact with the named protein or belong to its complex
Resource: http://bioplex.hms.harvard.edu/

Genes (19):
- CNBP (CCHC-type zinc finger nucleic acid binding protein)
- CPNE4 (copine 4)
- DGCR8 (DGCR8 microprocessor complex subunit)
- GPATCH4 (G-patch domain containing 4 (gene/pseudogene))
- H1-4 (H1.4 linker histone, cluster member)
- KNOP1 (lysine rich nucleolar protein 1)
- NOP53 (NOP53 ribosome biogenesis factor)
- PRDM5 (PR/SET domain 5)
- PRR11 (proline rich 11)
- RPL14 (ribosomal protein L14)
- RPL28 (ribosomal protein L28)
- RPL30 (ribosomal protein L30)
- RPL37A (ribosomal protein L37a)
- RPL8 (ribosomal protein L8)
- RRP8 (ribosomal RNA processing 8)
- WDR46 (WD repeat domain 46)
- ZC3HAV1 (zinc finger CCCH-type containing, antiviral 1)
- ZNF2 (zinc finger protein 2)
- ZNF692 (zinc finger protein 692)
